# renal outer medulla

Organism: Homo sapiens
Source: Harmonizome dataset TISSUES Text-mining Tissue Protein Expression Evidence Scores
Set type: tissue
Association: protein-tissue associations from automated text-mining of biomedical literature
Measurement: association by text-mining

Genes (59):
BRINP2, KCNJ1, DNAH8, RAD18, PHLDA3, TALDO1, SLC5A4, AQP2, PAPPA2, ASTN1, SLC12A1, CYP4A22, SLC12A2, WEE1, SLC12A7, SLC9A2, SLC9A9, CCNA2, SLC9A5, PISD, SLC9A6, SLC12A6, CYP4A11, SOX18, AMPD2,
CCNG1, PRSS8, TSKU, PDE1A, PINX1, SCNN1B, MLYCD, CHEK1, SLC9A1, WNK4, AQP1, ZFYVE9, SLC9A3, CFLAR, SCNN1A, FADS2, SOX17, KCNJ2, UMOD, AMY2A, CALCR, CAV3, UTS2, NOX1, MGAM,
NOS3, AQP3, NOX4, DLST, ALB, ATP11A, AVP, PDE5A, MLX
